Gene list: rras
Organism: Homo sapiens
Source: Harmonizome dataset GeneRIF Biological Term Annotations
Set type: biological term
Association: gene-biological term associations from literature-supported statements describing functions of genes
Measurement: association by literature curation
related RAS viral (r-ras) oncogene homolog.  (NCBI Entrez Gene Database, 6237)

Genes (18):
- RRAS (RAS related)
- PLXNB1 (plexin B1)
- ITGA2 (integrin subunit alpha 2)
- PLXND1 (plexin D1)
- ILK (integrin linked kinase)
- PTK2 (protein tyrosine kinase 2)
- FLNA (filamin A)
- AKT1 (AKT serine/threonine kinase 1)
- PLCE1 (phospholipase C epsilon 1)
- ZDHHC19 (zDHHC palmitoyltransferase 19)
- ZEB1 (zinc finger E-box binding homeobox 1)
- BCAR1 (BCAR1 scaffold protein, Cas family member)
- ARF6 (ARF GTPase 6)
- RAPGEF3 (Rap guanine nucleotide exchange factor 3)
- EPHB2 (EPH receptor B2)
- RASA1 (RAS p21 protein activator 1)
- GSK3B (glycogen synthase kinase 3 beta)
- ITGB2 (integrin subunit beta 2)
